negative regulation of MAPK cascade
Schizosaccharomyces pombe, Gene Ontology annotations

Any process that stops, prevents, or reduces the frequency, rate or extent of signal transduction mediated by the MAPKKK cascade.

Identifier: GO:0043409
Synonyms: down regulation of MAPK cascade; down regulation of MAPKKK cascade; down-regulation of MAPK cascade; down-regulation of MAPKKK cascade; downregulation of MAPK cascade; downregulation of MAPKKK cascade
Parent terms: is a regulation of MAPK cascade; is a negative regulation of intracellular signal transduction
Regulates: negatively regulates MAPK cascade
Child terms with annotated genes: negative regulation of stress-activated MAPK cascade (6); negative regulation of pheromone response MAPK cascade (3); negative regulation of p38MAPK cascade (7)
Aspect: biological process
Evidence codes: IBA biological aspect of ancestor; IMP mutant phenotype

Genes annotated directly (3):
- sxa2 (serine carboxypeptidase Sxa2): involved in, IMP (occurs in H minus) PMID:8654750
- pmp1 (dual-specificity MAP kinase phosphatase Pmp1): involved in, IBA
- ptc1 (serine/threonine protein phosphatase PP2C catalytic subunit Ptc1): involved in, IBA

Further genes annotated to more specific terms (11):
cpc2 gpa1 pom1 ptc3 ptc4 pyp1 pyp2 rga4 rga7 rgs1 rnc1
